positive regulation of BMP signaling pathway
Gallus gallus, Gene Ontology annotations

Any process that activates or increases the frequency, rate or extent of BMP signaling pathway activity.

Identifier: GO:0030513
Synonyms: positive regulation of BMP signalling pathway; positive regulation of bone morphogenetic protein signaling pathway; positive regulation of bone morphogenetic protein signalling pathway; up regulation of BMP signaling pathway; up-regulation of BMP signaling pathway; upregulation of BMP signaling pathway
Parent terms: is a regulation of BMP signaling pathway; is a positive regulation of transmembrane receptor protein serine/threonine kinase signaling pathway
Regulates: positively regulates BMP signaling pathway
Aspect: biological process
Evidence codes: IBA biological aspect of ancestor; IDA direct assay; IEA electronic annotation

Genes annotated directly (2):
- ATVR1 (serine/threonine-protein kinase receptor): involved in, IDA PMID:12968668
- ELAPOR2 (endosome-lysosome associated apoptosis and autophagy regulator family member 2): involved in, IBA; IEA

Genes annotated directly: involved in, IBA (5):
- FKBP8 (FK506 binding protein 8)
- LOC429249 (IgGFc-binding protein-like)
- NGLY1 (N-glycanase 1)
- PPP1R8 (protein phosphatase 1 regulatory subunit 8)
- RNF165 (ring finger protein 165)

Genes annotated directly: involved in, IEA (16):
CRB2, FBXL15, BMP4, KDR, CDH5, SCUBE3, GDF5, RBPJ, NUMA1, SOX11, ZNF423, ILK, SULF1, UBE2O, CYR61, NOTCH1
